Organism: Homo sapiens
Source: Harmonizome dataset GO Biological Process Annotations 2015 (part 1 of 2)
Set type: biological process

Genes (3856):
ZNF614, ESRRB, DRGX, ZNF398, SSX7, ALDH1A2, MRPL17, EYA1, KLF10, OLIG1, ALKBH4, JAZF1, LMO2, MBD3L4, TBX4, ABHD5, GCH1, PGM3, STAR, FUBP3, SRY, CCNK, RNPS1, KMT2E, IL16,
ASNSD1, ZNF550, PMEL, AKIRIN2, TP53, POLR2L, MED24, HSD17B3, POU3F4, ZNF821, CPS1, ZBTB10, MLXIP, KDM4A, ZSCAN23, MEIS2, ZNF680, ZNF569, MTMR1, ZNF850, ZBTB12, FECH, CALCOCO1, ZNF460, MAOB,
DAXX, EIF2AK3, FOXN1, FOXJ1, MXD1, ZNF484, PTGES3, AEBP1, ARID5A, RIPPLY1, SNAI2, AMPD2, MRPS27, MED28, PIK3R2, ZNF284, KANK1, NFXL1, ZNF148, RPL3L, MXD3, TAF6L, ZKSCAN2, VSX1, MRPL19,
IGHMBP2, OTC, LPGAT1, PAX8, ZFPM1, SP100, DNTTIP1, SERINC4, ADA, POT1, POLR2A, DEGS1, ZNF117, SCML1, COMMD8, POLR2B, MYOCD, SCML2, CRTC3, SLC44A5, SSX1, CCNT2, GSTO1, ACSL3, ACTL6B,
ZMIZ1, MGST3, SRD5A1, MRPL12, ELK1, KLF8, SPHK2, NSD2, ZNF500, DAPK3, RDH8, TP53INP2, ZIM3, ARID3A, ATOH7, TRAPPC2, TLE3, XRN2, GABPA, NR1D1, NME5, SLC27A5, XBP1, NRIP1, ZNF304,
RPS3A, ERBB4, TEAD4, DUT, RPS27, EAF1, NR2F6, RAD9B, LRRFIP1, TGFB1I1, MYC, POLR1E, FIG4, GTF2E1, ZKSCAN8, ZBTB37, ZNF251, HSD17B8, ZSCAN31, BTF3, MTERF2, ALDH2, MED9, CHDH, PPP1R10,
HMG20B, NR4A3, MED8, PLD2, AK8, ZIC2, ZNF705D, ELOVL2, ATP6V0A4, LIPT2, NAA15, NADK2, MRPS31, EIF5A2, BRCA1, KLF2, PABPC1, SH3YL1, ZNF200, NCOA3, POLE4, SCP2, SPCS2, DEGS2, ZNF507,
PTGES, RPL11, ZFP69, RPAP2, SUZ12, CINP, TBX3, CBX4, ADCY9, CYP4F2, ENOPH1, CHST5, PAX7, COL4A2, RSAD1, ISYNA1, ATF4, PEMT, HOGA1, ZNF594, ZNF382, ALX1, ZNF827, MAD2L2, TYMP,
RAX2, FOXN4, GSTM1, ENTPD8, NFYC, HACD1, LRIF1, ZNF345, SUPT5H, GLI3, PIGB, ASH1L, RELB, ZNF85, ZNF331, PSAT1, ZNF32, TRIP11, MED25, HIVEP3, UCK2, NSD1, GLI1, ZNF438, CHD3,
GGT1, GTF2B, MAPK13, CHURC1, C5AR1, NEXMIF, TBX5, VAX2, ZNF551, AKR1C4, EIF3J, UROD, EIF2AK2, ZNF575, CSTF2, ZNF501, LPIN3, ZNF560, SUPT7L, IKZF2, PARP15, NUP93, PPP1R13L, TK1, MRPS21,
E2F4, ZNF274, SGPL1, NEUROG1, MESP2, PARK7, B3GNT1, TAF1B, EIF1AX, TBX1, LPCAT3, ATXN7L3, PADI3, ASCC2, UPP2, MTHFD1, NUP155, PNKP, PKN1, DAGLB, ODC1, MAPK12, SCAI, EIF3D, POLR1D,
PA2G4, TCEAL3, GPD1L, SNRPE, HOXC9, FOSB, ZNF250, ZNF735, NFKB2, TAF9, PRXL2B, ZNF99, ZNF366, ATP6V0A2, OVOL1, CHPT1, MRPS7, LIF, ATP5IF1, KAT8, SPR, ZNF19, ZFP1, MAMSTR, DNAJA3,
KHSRP, NDST4, IMPDH1, PCYT2, RFX2, ZBTB17, NELFA, CLOCK, ZNF502, MXI1, IARS2, PTRH1, ZNF385A, ATXN3L, FADS2, NANS, SRFBP1, ARG2, RPL7, EEF1B2, ELOA3BP, PEG3, ZNF664, NKX2-5, BCAS3,
RAD17, EIF2B3, HLF, ZBTB14, PYCR3, PANK1, DMRT1, ACADM, BRF2, ZNF805, AJUBA, BARHL2, ZNF503, SYCP1, MRI1, PIGC, RING1, ETNK2, AURKAIP1, ID3, SAP30, NFYA, ZNF703, LALBA, ZNF2,
TAF1D, POLR3GL, CLSPN, LHX5, SRF, ALDH8A1, PRDM1, VAC14, RFX8, ZNF514, TCF15, PAX3, ZNF736, EIF4E, LITAF, HIVEP1, PIK3C2B, CNOT2, POLG2, MYPOP, WDR5, ACACB, RXRG, PDF, ADCY8,
GUF1, TCEAL4, ZNF749, RPS25, TMLHE, MRPL24, RXRB, ZFP64, PIK3R1, ZNF549, NCOA5, CDYL, SUDS3, SPHK1, SARS2, ASCL1, SNCA, RB1CC1, ELOVL7, GBGT1, ZNF512B, DDC, TBX21, MSGN1, ACSM3,
GSPT2, PDXK, ZNF333, SOX17, PRDM6, HMGCL, ZNF485, KDM4D, GLUD1, SOX21, ZNF100, BRD2, CYP27A1, ZXDA, CPSF2, AK3, DAO, ZNF17, CMPK1, GMEB2, MAT2A, KDM5C, PER3, PGS1, PRPSAP2,
NCOA7, ING2, HLTF, NUP58, DPH6, LHX1, TCEA1, ZNF816, TCIRG1, SP2, POLR3G, RREB1, ZNF25, CRCP, EEF1D, ELP3, COQ6, SOHLH1, MRPL37, ZNF93, OCRL, LMO3, ZNF276, HDAC8, ZNF862,
BCAN, ZNF419, PLAGL1, BCL11A, CHST7, ACTL6A, POLR2H, PIP5K1A, SLC25A39, FOXD4L6, SMARCA5, SIX5, SPCS3, SRP54, GMPPA, PARP14, SIX3, NOTCH2, ZNF616, DTYMK, ZNF585A, MEOX2, ZNF574, CEBPA, PAPSS2,
IRF5, RXRA, SNAPC4, GART, MESP1, BAHD1, ZNF181, ZNF222, CH25H, PAX2, NR4A1, RAX, XYLT1, ID1, MRPL53, LHX3, HTT, CC2D1B, EGR1, HMGCS2, RPN2, EID1, EIF3A, MRPL30, ZNF681,
NR2E3, MEOX1, ZNF689, KLF17, PTGS2, TMEM14C, PITX2, NR0B2, CDCA7, FOXI2, FLII, MIXL1, POLR3C, HCFC1, MRE11, SRSF6, PHF6, MCMBP, PSPH, TBPL2, SLC26A2, SPEN, RGN, ZSCAN4, EREG,
MRPS18B, POLR3K, ZNF98, ZBED6, PIGU, ZBTB42, TRAF7, ZNF479, CCDC59, SLC1A3, TFDP3, TAF1A, CREBBP, TFEC, PROX1, POU2AF1, CRX, KAT6A, KLF15, PLA2G4F, HINT1, POLR2C, MYF6, EED, ZNF282,
HS3ST3B1, CHTOP, FOXR1, PGAP3, EIF3E, ISX, MSX1, PLD1, EYA3, SS18, POLR2F, ZNF425, MEF2A, RFC4, POLR1A, NASP, GMPPB, PLD4, NOL11, INO80E, SIM1, MYBL2, IL33, MTERF1, PAOX,
MCM3AP, KLF12, COMT, LBX2, CHST11, ZNF71, ASCC1, SAP30L, NCOR1, ZNF396, MRPL34, GTF3A, COMMD9, ATN1, GPAT4, CDK1, THRA, PLCG2, ZKSCAN5, ELP4, RPL23, EEF1A2, DHX36, MACC1, INO80B,
BMAL1, ZNF611, TAF7, ZNF623, GK, ZNF772, PSPC1, HMX3, FOXP1, RPS4X, PLA2G2E, ZNF528, LDHC, CSNK2A1, KMT5B, ASXL2, CTBP2, ZNF404, FARSB, CREBL2, PIK3R4, ATRIP, ALG1, RBM15B, GMDS,
SRD5A2, AGO1, CYP1A2, PSIP1, LIN52, MRPS15, ZNF280B, INPPL1, ADCY2, RPL27, POLN, RFX4, HOXD10, RFX1, EIF2B5, ZNF713, MRPS30, EIF4A1, ZXDC, GTF2IRD1, TFB2M, HDAC3, SERTAD2, ZNF558, LMO4,
ST3GAL2, PADI4, PNMT, INPP4B, PHB1, GUCY1A1, ETV4, LMX1A, GCLM, EEF1A1, IRF6, MYT1L, L3MBTL3, RCBTB1, SOX10, TTF2, STAT1, C1D, ASPDH, NCOA6, FAR1, PIK3C3, SLC27A1, ZNF701, ZNF529,
BRD4, PPAT, MED15, SLC25A1, TRERF1, PITX1, NUP43, ATAD2, MSX2, ACOT7, HOXC6, SUPT6H, PCYT1B, GTF2IRD2B, MED12, ACOT8, ALAD, HNF1B, GTF2H1, CDX2, SFPQ, DTD1, ORC4, IRF2BP2, PHOX2B,
ZNF33A, TFAP2B, RTRAF, B3GNT5, RNPEP, VGLL4, SALL4, BATF2, NME6, PRKAA2, BBOX1, SERINC5, TEAD3, TICRR, ZNF133, ZNF33B, ZBTB33, CHKA, ABCB6, NDST1, ZNF233, CYP11A1, GSTM4, MED10, DCK,
RPL36, GFPT1, HDAC10, ELF5, RPA1, SOX13, HBS1L, ACACA, GUCA2B, SATB1, PPCDC, ECD, ZNF586, CCNT1, PYCR2, ZNF277, POLR2E, MRPL58, EIF3F, FOXL2, ADNP2, NAB1, CDKN2D, BIRC5, BARX1,
GLUD2, CREB3L4, GUCY2D, WARS1, MRPL1, LGSN, CGGBP1, ZMIZ2, TOX2, ATP5PB, MRPS16, ZNF527, RCOR3, ALYREF, NME4, ATP5MF, RECQL4, ATF2, PPM1L, LBH, GATA3, ATP5MC1, ZNF780B, MTAP, GATA5,
PGM2, MTMR14, HELLS, DPPA2, CDC25A, DPM3, HELB, IRX3, EMSY, ZNF521, SEC14L2, NFRKB, CANT1, GRHL1, SPZ1, ZNF232, CPEB3, RRM2, GSTT1, DVL1, NKX2-3, HOXB5, SSRP1, OLIG3, FOXK1,
RO60, NMI, MT-ATP8, ZNF837, ZNF546, ZBTB46, ZIC3, ZNF215, RPS16, ZNF688, NCF1, SRSF9, NDUFA10, EZH2, ZNF124, PRDM10, POU4F2, RLIM, QRSL1, ZNF418, ARRB1, RECQL5, NUP54, ERCC2, BRD3,
NR2E1, MTA1, AK5, TECR, TLE5, PHTF2, VGLL3, IKZF1, DPM1, HOXD9, ZNF253, ABTB1, PNPO, ATMIN, POLD3, THOC1, CHD9, HDC, GNPAT, CERS1, APEX1, PHB2, SOX18, SKIL, ZBTB16,
ERN2, IRF3, PDSS2, SFSWAP, HSF1, MOGAT1, ATF7IP, GPCPD1, B3GNT6, ARID5B, SLC45A2, PELP1, XYLT2, NUP62, KHDRBS3, KLF11, MAPK11, KLF4, MRPS6, PTMA, RB1, UPRT, PHF1, THNSL2, CDC6,
EEF2, ARID4A, ITGB1BP1, ZNF468, COQ7, MRRF, PIR, KMT2D, NDST3, SAP130, NACC1, TP53BP1, ATP5F1E, PAPOLB, NRF1, POLQ, GMPR2, SP8, TWIST2, NKRF, ZNF648, SS18L1, ZNF766, SOX30, CASZ1,
ZNF24, DOLK, SP7, SMPD4, LIPC, PLTP, ZNF627, FEZF2, SPHAR, ZFP28, SUPT3H, EIF2B4, IREB2, GLIS1, PHKG2, BMPR1A, TSPYL2, ARHGAP22, P2RX7, CYBB, LIG3, CHD8, KDM4B, HDAC6, DMTF1,
SHOX, RUNX2, PIK3C2A, MIER1, PIP5K1C, CCAR1, SETX, ZNF75A, GTF2H4, ZNF490, SPTA1, OVOL3, CREB5, SLC25A15, RPS6KB2, B4GALT3, HDAC5, EIF4G1, ZNF730, FPGS, ZKSCAN7, SEC61G, MLLT1, KGD4, GNPNAT1,
TCFL5, MYEF2, EIF3C, SOX6, EIF5A, FOXK2, SURF1, LCLAT1, ZNF84, HMG20A, CBX8, BRMS1, MBOAT2, E2F5, DEDD2, PRDM4, PTH, CYP1B1, ARNT2, ZNF493, ZNF641, ATF6B, PPARGC1B, B3GNT8, AGO2,
SPATA24, PLA2G6, ZNF835, TAF10, SOX9, MRPS11, HES4, ZNF391, DPYD, ZNF621, POLR3B, ZNF778, TDG, TRIM27, TXK, FURIN, PRDM16, POLR1B, GUCY1B1, KMT2C, PTPN14, TH, PHF10, CYP17A1, PRIMPOL,
ELK3, HOXA1, CAND2, PIP4K2B, ZNF572, CIDEC, ZNF846, ZSCAN29, SALL1, SHMT2, GTF3C6, ETNK1, MBOAT1, ZFP92, ZNF780A, CEBPB, MRPS22, CDC7, RPN1, NFATC2, SRP19, SMAD6, HSD3B1, PLD6, PLPP1,
TBX2, MCM10, GPAM, RPA3, HDAC9, CIDEA, CHPF2, ETV1, ZNF70, NUP50, ATF5, B4GALT6, CIRSR, RNASEH1, UTF1, FDFT1, CSTF3, OMD, CC2D1A, NRIP2, BCLAF1, PIK3CG, TIMELESS, PNRC2, RPS15,
EYA2, WRNIP1, ELF4, TBX19, ZFP2, RBPMS, DDN, MIDEAS, DHX38, PPP1R8, VCP, PIK3CB, ZNF189, THRB, HMX2, EGR4, ZNF630, FAXDC2, MED13, SRP14, NDUFAB1, PRIM1, EDN1, TARS1, ZNF682,
VPS9D1, SP1, PLA2G12A, SMAD9, ZNF697, SPRTN, EGR3, WNT4, HEXB, CBX2, SLC7A2, URAD, ZNF354B, RARG, ZBTB40, MYBL1, MRPL42, ZBTB2, MAP3K9, CYP19A1, CLN8, FEZF1, PRKAG1, EID2B, SLC44A1,
SP3, NAT14, BRDT, UCN2, KDM3B, ZNF454, SND1, SPTSSA, ZSCAN18, MED1, HOXB13, TRIM33, ASF1B, PCGF6, B4GALT1, PAX1, PEX2, DHRS9, ATP5PD, TRIM29, PRPS2, MRPL22, BAZ1B, ZNF534, SREBF2,
CSRNP2, TSFM, PTS, CHSY3, PGR, NOCT, TP63, RUVBL1, MECR, MRPL28, NCAN, BMAL2, HNF4A, TRIP13, ZNF286A, ATXN1, COMMD7, CEPT1, ICE1, CITED1, HPRT1, UBC, POLA2, NFKBIZ, GLS2,
HHEX, MED7, MTRR, BRD9, AK2, TFAP2C, TAF11, CACNA1H, ZNF787, NUP107, ZNF7, FOXD1, HES5, NELFCD, RPS27A, FOXF2, EOMES, RUNX3, ZNF248, ZNF441, DMRT2, HEXIM2, MKX, ATG16L2, TAF4B,
FA2H, FOXF1, PYURF, GCK, SLC35B2, RPL5, GLIS3, LMCD1, SIX4, E2F1, NAPRT, ZBTB3, ZNF684, CLP1, ADM, ZNF329, OAZ1, AGPAT5, SLC44A4, USP21, GFPT2, CTNND1, HIF1A, CNOT12, PAX6,
RPSA, RANBP2, ZNF383, ELP1, MAFG, CEBPG, CD81, ZFX, PRKAG2, NIPSNAP2, PISD, TYR, TAF1, NUP160, CDS2, PTCD3, TGFB1, NKX2-1, TCF4, ZBTB7A, CMPK2, TCEA3, ZNF140, MEF2D, SRRM1,
RMI1, ZNF296, POLRMT, RLF, MED21, ZNF430, APOA1, ACSS2, B4GALNT1, STAT5A, ZNF462, ATP5MC3, HOXA9, ELOVL6, PLA2G2A, SNRPB, PAICS, BACH1, PKNOX1, SSR2, E2F2, GOT2, CHSY1, SPTSSB, RPL22L1,
HTR2B, TCF7L2, ZIK1, HIC1, LMX1B, TLE4, APIP, ZNF322, MRPL10, ZNF432, PTMS, OAT, RNASEK, ZNF257, HOXA6, SEC11C, TCEAL7, CNOT3, GFI1B, AK7, BBX, NLK, TLCD3B, MRPL14, POLD4,
POLR3H, ACAD8, CSNK1G2, ZNF287, SAFB, RBPJ, ZNF48, COMMD1, IDO1, SUV39H2, HEY1, MNAT1, POLB, KLF9, ZNF10, HOXD13, ALDOA, IKZF4, MVK, FOXL1, SP6, POU5F1B, ZNF43, FRYL, EIF5,
APOB, CREBZF, NR2F2, NPAT, ZNF367, MRPS28, DMAP1, ZNF483, JMJD6, STRA8, SETD1B, FXN, BARX2, GABPB1, CBR4, NUP37, ZNF556, BTG2, CTCF, ZNF302, RECQL, SMAD4, ZNF420, MBD2, ZNF319,
ZNF234, KMT2B, SELENOI, HACE1, CREM, COMMD3, BCAT1, MRPL41, PEX7, ARGFX, DMD, TFE3, CNDP2, SETD1A, ZNF92, RPL14, MED20, TNIP1, RBPJL, SMYD2, SSR3, BARHL1, KLHL31, GFI1, ZNF618,
PUF60, GSTA4, UPP1, MRPS2, MBD1, SETD2, MRPS24, ZNF562, DHODH, MRTFB, ZNF157, HDGFL2, YARS2, LTC4S, ZNF175, BCORL1, LBX1, NFS1, LSM10, CCND1, UPB1, TOP1, TEF, GATA2, GTF3C4,
MRGBP, ZNF668, WWC1, ZBTB47, DLX5, GADD45GIP1, RSF1, PER1, HES6, ZNF12, ESRRA, ZNF652, ACTR5, NAB2, MTRF1L, DECR2, LPIN2, EYA4, MSMO1, GSS, AMPD3, GTF2F2, MRPS5, ZNF160, EIF3B,
QDPR, GTF2A1L, ALX3, HES3, ZNF414, RPS18, BDH2, ZNF646, PHF19, MBD3, DEDD, ZHX2, ZSCAN32, SPIC, ZNF883, TREX1, TNFAIP1, MRPL15, DCANP1, ZNF878, ZNF208, BHLHA9, ME1, LTA4H, TAMM41,
ASCL3, SMARCC2, CPSF3, MIER2, UGDH, MAFA, SBNO2, NEUROD6, ZNF812P, MLLT3, MGME1, YBX2, STARD5, GSTO2, MYRF, BCOR, FSTL3, ZNF136, MDFIC, YLPM1, AKR1B1, CERS5, ZBTB39, CSPG4, FADS3,
ZNF669, ZZZ3, ATP5F1D, AHCY, NOA1, FUBP1, CYP11B1, ARNT, COPS5, TAF4, NFE4, ZNF662, DDX17, AZIN1, CHMP1A, DNTTIP2, ZNF699, MMAB, MECOM, ZNF28, FDXR, ZNF469, SIM2, RYBP, CHST2,
NPM3, SSR4, HOXC13, ZNF275, GLIS2, ELOF1, FTSJ1, AFF4, EIF5AL1, ZNF565, MRPS25, KLF13, ZNF784, ZNF226, CTBP1, PQBP1, EPC2, BCL11B, ATR, NUP214, SAP25, AK1, CRY1, CYP2R1, NRL,
SOX3, ACSL6, HEY2, ZNF334, GRHL2, MTHFD1L, SOX15, MRPL11, SGMS2, CHTF18, HOXC10, CDIPT, ZNF765, CDC45, CDA, MRPL46, PRIM2, ACER2, ZBTB7B, DAGLA, SMAD7, YY1AP1, MRPS34, ZNF440, TBL1Y,
STAT2, DMRTC2, KDM7A, UBA52, PHF20, GBA1, ZFAT, COMMD2, HSD3B7, PCF11, ZNF891, CTPS1, GYG1, TFAP4, ZNF845, ACSL1, SOX14, POLR1C, MCM4, ZMYND15, RNPEPL1, BAZ1A, ZNF628, RPL4, NR2C1,
NUP205, LIAS, ZNF675, CBFA2T3, MCM5, MEN1, PRDM15, NKX3-1, MAOA, PAXBP1, PRPSAP1, ATOH8, ZC3H8, ZNF792, PHTF1, MED4, MLXIPL, NFIC, ZNF512, CDK8, FOXM1, ZNF571, ZNF491, SCMH1, CNOT9,
IMPA1, FIGLA, ZNF256, ZNF786, CYP11B2, MED17, ZBTB1, CYTL1, ELP6, CTDP1, ZNF726, ST8SIA6, ZNF16, TLX2, PER2, IMPDH2, TENT4A, ZNF90, MCIDAS, COQ9, SLC35D2, PRG3, GFM2, ZNF790, CSAD,
RUNX1, ACER1, AANAT, MYSM1, GSTM3, XRCC6, CCDC88A, MTHFR, PTGER3, EAF2, CYP39A1, ERCC3, ELOVL5, ASF1A, POLK, SRPRB, GATA6, CTH, ZNF638, SETSIP, VSX2, HOXD4, ZNF773, GPAT2, YY2,
ZNF492, KLF6, IGF1, PECR, INPP5E, CDS1, FSHB, MYNN, VOPP1, SRP72, REST, PTDSS1, IRAK1BP1, PHOSPHO1, MED13L, WASL, MTIF2, HARS2, ZMYND11, ZNF263, SIX1, SRSF11, PIK3R3, DPAGT1, SOX11,
UXS1, ZNF544, ATP5MG, PYCR1, SRSF5, GCN1, SMAD5, MED30, AZIN2, MYF5, ZNF35, FOXB1, RNF14, ZNF670, BRPF1, EGF, ZNF79, ZNF518A, UAP1, RBBP5, PIGV, TAF12, TRIP4, ASCL2, PCNA,
POM121, STARD3, GSTM5, ELK4, COPRS, PIP4K2A, HPGDS, ZBTB8A, DPH7, ARID2, MIER3, NHLRC1, ZNF605, RBM3, TCF7, TRNP1, ATP5PF, ZNF496, MED18, PGM2L1, SMARCD2, MGA, EXTL2, UMPS, GPI,
KLF5, CYP4F12, TOP1MT, BPTF, SERPINE1, SYNJ1, KAT2A, RIOX1, ABCF1, SMARCA4, EFCAB6, HOXB9, GATA1, FOSL1, CHST15, A4GNT, ACSL4, REV1, IRF4, TAF1L, HNRNPK, ADCY1, MBTD1, CDT1, PRDM13,
CERS2, NR2F1, FITM1, MAT1A, ZHX3, RPS20, FOXI1, EIF4A2, GBX1, ZNF841, GTF2A1, TFCP2, TFCP2L1, TPTE2, ZNF254, ZNF737, CAVIN1, FOXO4, CHAF1B, PCBD2, HSD17B7, FAR2, MRPS12, ESRRG, TENT4B,
FOXD4, POU3F2, SEC61B, COQ4, CDC25C, DRAP1, MRPL39, INSM2, RFX5, EFL1, HAS3, FOXG1, PI4K2A, GLCE, TRAM1, HDAC1, NME8, TRRAP, GATB, MBOAT7, RGS12, ZNF57, ZSCAN10, SPIB, ZNF219,
NEUROG2, CSTF1, RBM8A, LIMD1, GPBP1L1, AOPEP, EIF3K, GPR37, MRPL47, TLE2, RPL30, NFYB, GAMT, MNDA, RFC3, CBX3, TADA2A, COMMD5, FOXD4L1, GCHFR, DTL, ST8SIA2, TCERG1, NMRK2, ZNF174,
CAD, ZNF782, PI4KB, GARS1, COX15, ZNF823, RPL19, RPL38, ZBTB11, ZNF20, RPL7A, SLC6A3, ZNF229, DEK, KMT5C, PIAS1, EIF2S1, HMGA2, JADE1, FAM170A, ZNF671, POLR2I, PGAP2, RPS7, EIF2B2,
GOT1, PPARD, AAAS, PCGF1, LHX8, SC5D, ZNF721, ZSCAN20, KDM2B, CENPU, BMPR2, STOML2, MAGEA1, ZSCAN22, ZNF394, NFATC3, FABP5, FOXD4L4, ZNF746, MOCS3, IKZF5, KLF3, LIG4, KDM1A, NOS1,
NDN, DDIT3, MED23, SAT1, POU1F1, PDGFB, MED27, GPBP1, ZBTB9, OPLAH, ZNF221, APOA2, ADRA2A, PLA2G4A, ZNF836, PRKN, MTFMT, L3MBTL4, NMNAT1, CDKN2B, ZNF692, SEPSECS, MOV10, MTM1, ZNF644,
LTF, MYCBP2, MCM2, ASNS, ZNF442, RPA4, JUN, ATXN7, PDX1, RPL36AL, ZBTB32, CEBPD, FASLG, ASS1, HOXD1, ZNF26, NADK, SSBP1, ZNF587, CHAF1A, AMPD1, TBR1, NAP1L1, GCM2, NFE2L3,
CSNK2A2, ACER3, GOLPH3, GZF1, PPP1R1B, PHF12, PPP5C, CUX2, VPS25, TFB1M, SMARCC1, YY1, B4GALT4, ZNF101, ZSCAN21, SCRT2, OVOL2, SMARCA1, NEUROD4, POU6F2, SF1, OSR1, RPS12, FYRD1, KLF1,
ZNF358, TMF1, ORC6, NKAP, ARF1, RBBP4, ALOX15, SHMT1, ZFP90, GSTA1, GYG2, EIF4EBP1, MCAT, ZNF593, SOX5, CHST6, MAFF, RPL36A, NOTO, DYNLL1, EIF5B, ELF1, ZNF235, COMMD10, COQ3

Set: cellular biosynthetic process
The chemical reactions and pathways resulting in the formation of substances, carried out by individual cells. (Gene Ontology, GO_0044249)
Link: http://amigo.geneontology.org/amigo/term/GO:0044249
